Organism: Xenopus tropicalis
Source: Alliance of Genome Resources disease annotations
Evidence codes: IEA electronic annotation

Associated genes (3):
- fas (Fas cell surface death receptor): implicated via orthology, IEA based on FAS (Hsa), Fas (Mmu)
- ctla4 (cytotoxic T-lymphocyte associated protein 4): implicated via orthology, IEA based on CTLA4 (Hsa)
- faslg (Fas ligand): implicated via orthology, IEA based on FASLG (Hsa), Fasl (Mmu)

Further genes annotated to more specific terms (4):
- casp10 (caspase 10)
- prkcd (protein kinase C delta)
- casp8 (caspase 8)
- nras (neuroblastoma RAS viral (v-ras) oncogene homolog)

Disease: autoimmune lymphoproliferative syndrome
A hypersensitivity reaction type IV disease that is an inherited disorder in which the body cannot properly regulate the number of immune system cells (lymphocytes). It is characterized by the production of an abnormally large number of lymphocytes. Accumulation of excess lymphocytes results in enlargement of the lymph nodes, the liver, and the spleen.
Identifier: DOID:6688
Synonyms: ALPS; autoimmune lymphoproliferative syndromes; Canale-Smith syndrome
Parent terms: is a lymphoproliferative syndrome; is a hypersensitivity reaction type IV disease; is a autoimmune disease
Child terms with annotated genes: autoimmune lymphoproliferative syndrome type 2A (1); autoimmune lymphoproliferative syndrome type 2B (2); autoimmune lymphoproliferative syndrome type 4 (1); autoimmune lymphoproliferative syndrome type 3 (1)
